GO term: substance P catabolic process
Species: Homo sapiens
Database: Gene Ontology annotations
Description: The chemical reactions and pathways resulting in the breakdown of the neuropeptide substance P.
Identifier: GO:0010814
Parent terms: is a neuropeptide catabolic process
Aspect: biological process
Evidence codes: IDA direct assay

Genes annotated directly (3):
- ACE (angiotensin I converting enzyme): involved in, IDA PMID:6208535
- ECE1 (endothelin converting enzyme 1): involved in, IDA PMID:18039931
- MME (membrane metalloendopeptidase): involved in, IDA PMID:6208535
